congenital mesoblastic nephroma
Homo sapiens, Harmonizome dataset DISEASES Text-mining Gene-Disease Association Evidence Scores

Set type: disease
Association: gene-disease associations from automated text-mining of biomedical literature
Measurement: association by text-mining

Genes (33):
- NTRK3 (neurotrophic receptor tyrosine kinase 3)
- ETV6 (ETS variant transcription factor 6)
- SSX2B (SSX family member 2B)
- LATS1 (large tumor suppressor kinase 1)
- WT1 (WT1 transcription factor)
- SMARCB1 (SWI/SNF related BAF chromatin remodeling complex subunit B1)
- IGF2 (insulin like growth factor 2)
- TFE3 (transcription factor binding to IGHM enhancer 3)
- PRCC (proline rich mitotic checkpoint control factor)
- REN (renin)
- GAB2 (GRB2 associated binding protein 2)
- SS18 (SS18 subunit of BAF chromatin remodeling complex)
- CTCF (CCCTC-binding factor)
- MN1 (MN1 proto-oncogene, transcriptional regulator)
- RPE65 (retinoid isomerohydrolase RPE65)
- PI3 (peptidase inhibitor 3)
- MAF (MAF bZIP transcription factor)
- CD99 (CD99 molecule (Xg blood group))
- KLF10 (KLF transcription factor 10)
- PGRMC1 (progesterone receptor membrane component 1)
- MB (myoglobin)
- MECOM (MDS1 and EVI1 complex locus)
- TYRO3 (TYRO3 protein tyrosine kinase)
- KIT (KIT proto-oncogene, receptor tyrosine kinase)
- HPRT1 (hypoxanthine phosphoribosyltransferase 1)
- CTNNB1 (catenin beta 1)
- PCNA (proliferating cell nuclear antigen)
- PTH (parathyroid hormone)
- THY1 (Thy-1 cell surface antigen)
- PTHLH (parathyroid hormone like hormone)
- RET (ret proto-oncogene)
- SRC (SRC proto-oncogene, non-receptor tyrosine kinase)
- STAT3 (signal transducer and activator of transcription 3)
